Disease: non-arteritic anterior ischemic optic neuropathy
Species: Xenopus tropicalis
Database: Alliance of Genome Resources disease annotations
Description: An anterior ischemic optic neuropathy that is characterized by near-complete vision loss caused by acute ischemic damage to the optic nerve due to non-inflammatory small vessel disease.
Identifier: DOID:0050864
Synonyms: NAION; non-arteritic AION; non-arteritic anterior ischaemic optic neuropathy; nonarteritic anterior ischaemic optic neuropathy; nonarteritic anterior ischemic optic neuropathy
Parent terms: is a anterior ischemic optic neuropathy
Evidence codes: IEA electronic annotation

Associated genes (8):
- ace (angiotensin I converting enzyme): implicated via orthology, IEA based on ACE (Hsa)
- apcs.2 (amyloid P component, serum, gene 2): marker via orthology, IEA based on CRP (Hsa)
- apcs.3 (amyloid P component, serum gene 1): marker via orthology, IEA based on CRP (Hsa)
- crp.1 (C-reactive protein, pentraxin-related, gene 1): marker via orthology, IEA based on CRP (Hsa)
- crp.2 (C-reactive protein, pentraxin-related, gene 2): marker via orthology, IEA based on CRP (Hsa)
- f5 (coagulation factor V (proaccelerin, labile factor)): implicated via orthology, IEA based on F5 (Hsa)
- itgb3 (integrin subunit beta 3): implicated via orthology, IEA based on ITGB3 (Hsa)
- mthfr (methylenetetrahydrofolate reductase (NAD(P)H)): implicated via orthology, IEA based on MTHFR (Hsa)
